Set: Anti-HDAC2 complex
Species: Homo sapiens
Database: Harmonizome dataset CORUM Protein Complexes
Link: http://mips.helmholtz-muenchen.de/genre/proj/corum/complexdetails.html?id=632
Set type: protein complex
Association: protein-protein complex associations from curated complexes
Measurement: association by literature curation

Genes (16):
CHD3 CHD4 GSE1 GTF2I HDAC1 HDAC2 HMG20B KDM1A MTA1 MTA2 PHF21A RBBP4 RBBP7 RCOR1 ZMYM2 ZMYM3
